UCN3 (Homo sapiens): relations recorded in curated interaction databases

UCN3 interacts with ADGRV1 (BioGRID) [PMID 33961781]; BTD (BioGRID) [PMID 33961781]; CALM1 (BIND) [PMID 15670850]; CALM2 (BIND) [PMID 15670850]; CALM3 (BIND) [PMID 15670850]; CD109 (BioGRID) [PMID 33961781]; CFH (BioGRID) [PMID 34943047]; CRH (IntAct) [PMID 20966082]; CRHR1 (HPRD) [PMID 11416224]; CRHR2 (IntAct/HPRD) [PMID 11329063, 20966082]; FAT1 (BioGRID) [PMID 33961781]; FAT3 (BioGRID) [PMID 33961781]; FAT4 (BioGRID) [PMID 33961781]; FREM2 (BioGRID) [PMID 33961781]; GOPC (BioGRID) [PMID 33961781]; GPRASP1 (BIND) [PMID 15086532]; GPRASP2 (BIND) [PMID 15086532]; HERC1 (BioGRID) [PMID 33961781]; HKDC1 (BioGRID) [PMID 33961781]; HSPA5 (BioGRID) [PMID 33961781]; IL10RB (HPRD) [PMID 11416224]; PCDH20 (BioGRID) [PMID 33961781]; PCDH7 (BioGRID) [PMID 33961781]; RNF25 (BioGRID) [PMID 33961781]; SEC24A (BioGRID) [PMID 33961781].
UCN3 interacts with VWA8 (BioGRID) [PMID 33961781]; ZNG1B (BioGRID) [PMID 33961781]; ZNG1C (BioGRID) [PMID 33961781].